GO term: positive regulation of non-canonical Wnt signaling pathway
Species: Xenopus tropicalis
Database: Gene Ontology annotations
Description: Any process that activates or increases the frequency, rate or extent of non-canonical Wnt-activated signaling pathway.
Identifier: GO:2000052
Synonyms: positive regulation of beta-catenin-independent Wnt receptor signaling pathway; positive regulation of non-canonical Wnt receptor signaling pathway; positive regulation of non-canonical Wnt receptor signalling pathway; positive regulation of non-canonical Wnt-activated signaling pathway
Parent terms: is a positive regulation of Wnt signaling pathway; is a regulation of non-canonical Wnt signaling pathway
Regulates: positively regulates non-canonical Wnt signaling pathway
Child terms with annotated genes: positive regulation of Wnt signaling pathway, planar cell polarity pathway (1)
Aspect: biological process
Evidence codes: IEA electronic annotation

Genes annotated directly (1):
- rspo3 (R-spondin 3): acts upstream of or within, IEA

Further genes annotated to more specific terms (1):
plekha4
